AH Amyloidosis
Homo sapiens, DISEASES (Jensen lab), knowledge channel; confidence from 1 to 5

Identifier: AmyCo:23

Genes annotated directly (2):
- APCS (amyloid P component, serum): confidence 4, AmyCo
- APOE (apolipoprotein E): confidence 4, AmyCo
